Phenotype: Increased urinary potassium
Species: Homo sapiens
Database: Human Phenotype Ontology gene annotations
Description: An increased concentration of potassium(1+) in the urine.
Identifier: HP:0003081
Synonyms: Hyperkaliuresis; Increased urinary K
Parent terms: is a Abnormal urine potassium concentration

Genes with this phenotype in their diseases (9):
- CLCNKA (chloride voltage-gated channel Ka): Bartter syndrome type 4 (ORPHA:89938, frequent); Bartter disease type 4B (OMIM:613090)
- BSND (barttin CLCNK type accessory subunit beta): Bartter syndrome type 4 (ORPHA:89938, frequent); Bartter disease type 4A (OMIM:602522)
- SLC34A1 (solute carrier family 34 member 1): Primary Fanconi renotubular syndrome (ORPHA:3337, frequent)
- NDUFAF6 (NADH:ubiquinone oxidoreductase complex assembly factor 6): Primary Fanconi renotubular syndrome (ORPHA:3337, frequent)
- SLC12A1 (solute carrier family 12 member 1): Bartter disease type 1 (OMIM:601678)
- KCNJ1 (potassium inwardly rectifying channel subfamily J member 1): Bartter disease type 2 (OMIM:241200)
- EHHADH (enoyl-CoA hydratase and 3-hydroxyacyl CoA dehydrogenase): Primary Fanconi renotubular syndrome (ORPHA:3337, frequent)
- CLCNKB (chloride voltage-gated channel Kb): Bartter syndrome type 4 (ORPHA:89938, frequent); Bartter disease type 4B (OMIM:613090); Bartter disease type 3 (OMIM:607364)
- GATM (glycine amidinotransferase): Primary Fanconi renotubular syndrome (ORPHA:3337, frequent)
